Lymphoid stem cell, Peripheral blood
Homo sapiens, CellMarker 2.0

Cell Ontology: CL:0000051
Papers: Cloning of phenotypically different human lymphocytes originating from a single stem cell. The Journal of experimental medicine 1989 (PMID 2784484)
Tissue: Peripheral blood
Condition: normal

Marker genes (1):
- HPRT1 (hypoxanthine phosphoribosyltransferase 1): experiment (PMID 2784484)
